# PMC8047323-Table 2.xlsx-LPS PMMA T24-GeneSymbol IRF6

Organism: Homo sapiens
Source: Enrichr library Rummagene transcription factors
Set type: gene sets mined from supplementary tables of open-access papers
Resource: https://rummagene.com/

Genes (366):
FABP5, CHIC2, NFKBIA, STEAP3, LGALS7, LRRK2, KCNJ2, OAZ2, BLTP3B, ATP4B, SIRPA, TM6SF1, S100A11, FUCA1, PAPOLA, POU3F2, SLC31A2, TALDO1, FCN1, ADAP1, SPOPL, WAS, SYAP1, TIMP2, RBM47,
ETS2, ID2, SLC25A44, ANXA11, FLOT1, LCN2, AQP5, RNASE4, SSH1, WDR11, ASXL1, TKT, RECQL4, DSTN, GSR, COP1, THY1, IFNAR2, CFL2, MEGF9, NEUROD4, CAST, CLDN2, IFNGR1, MIGA2,
CDC42SE1, HSPB8, CBLB, PIK3CG, ITM2A, TMSB4X, ANO10, GATA2, TBXAS1, PGD, ACTA1, PSTPIP1, CD2, GZMH, NCF2, GSN, ZDHHC15, SUGCT, B3GALT4, MMP9, TNF, TOX, S100A9, TLR2, HSPB2,
UAP1, KIAA1671, F5, ATP6V0E1, C1QTNF2, CXCR6, GGTLC2, HPSE, GBP1, MSRB1, MYL6, TMBIM6, DLG3, ARG2, RNF169, APOA2, S100A8, TTC13, MT1X, FCN2, ARG1, SPI1, TGM1, HADHA, DIXDC1,
APH1A, CDHR4, TMCC1, NUMB, SGCA, FAM20A, ANG, NCOA2, MEDAG, ACSL4, TMEM87A, CXCL13, HFE, CD164, ADAM15, SLC35A5, OLIG1, SDR42E1, ACTG1, NFATC4, GBP2, GGTLC1, LTF, SULT1A2, NDUFB8,
MBOAT7, DPY19L4, F10, GPCPD1, PSEN1, PPP2CA, RFTN1, ATP8B4, OPRL1, CYBB, TYROBP, KBTBD7, CD9, LRG1, MAN2A2, METTL9, ACTA2, STX2, SELP, IL4I1, TTF2, ARL4A, TSPAN4, TRNP1, GGT1,
XCL1, SUMO1, ANKRD22, DNAJC19, RNASE6, NCF1B, PDZK1, LPIN1, CYB5A, SLC19A1, GPI, ALDH1L2, ARPC2, HSD11B1, KDM5B, KIF13A, DCAF6, APH1B, DCSTAMP, RIPK3, POLH, C5AR1, PDZD8, TIAM1, UBTD1,
BCAT1, C4BPA, RGS10, MT2A, FSD1L, VSIG4, BMAL1, TPM1, NCF1C, NHLRC2, LGALS3, KLF7, PABPC3, GZMB, PGAP3, CD52, ANK1, FABP5P3, ZNF467, SERPINB9, RASGEF1A, JPH4, SLC28A2, RBMX, CIDEB,
PSD, BLCAP, M6PR, RBM6, CNR2, RGS1, IL13RA1, BTRC, MED6, PTK7, HMGB2, TGFBI, GADD45A, PTPRJ, CCPG1, OSTF1, LGALS7B, MAP3K1, CKM, GRAMD1B, PPP1R3D, STX1A, RAB1A, ACO1, GBP3,
PDZK1P1, DNAJC14, ACTR3, CYP19A1, SDHD, CHP1, SEMA3B, PYGL, VTCN1, SPRY2, TRPM4, ITM2B, SEPHS2, GGT2P, PHYH, GNA11, CCR1, DUOX2, COPS7A, WDFY3, AP5M1, CHI3L1, IGF2, NCF1, MACO1,
FNIP1, IL6ST, HCLS1, ESR1, OXR1, DCUN1D1, DNAJC12, CCER1, TNNI2, ZYX, ZSCAN29, TLR8, GAA, MBP, MYBPH, HIVEP1, ATP9A, STAT2, GAPDH, LAMP1, MESP1, RAB11FIP5, MORN3, CEBPD, CAPN3,
SPARCL1, EOGT, FRRS1, ACE, IARS1, GPD2, EN2, ALOX5AP, PGK1, IFIT1B, UBD, COPS6, TSPO, PABPC1, AZIN2, GGT3P, SERPINB1, KLF1, B4GALT1, KHK, DBNL, EMC3, ACVR2A, TGFA, ACACB,
INPP5A, ERLIN2, MGST1, CYBRD1, C5, TPRG1L, ARRDC4, ALDH2, LRP10, VPS26B, TREM1, SULT1A3, HOPX, NREP, FHL1, DPYD, SULT1A1, ABTB2, VIM, SULT1A4, CLEC5A, ANXA1, TENT5A, FOLR1, DENND1B,
TBX21, PPP1CB, PMAIP1, ZFAND5, SORBS3, FCER1G, PABPC1L, FABP6, TIPE2, FES, IL12B, GPSM3, SEC61A1, SRRM2, PLEKHO2, RPIA, TADA3, IFIT1, CCL5, ADORA2A, GGTLC3, ACBD5, ASAP3, MYD88, S100A16,
ANP32E, SELL, TNFAIP3, EAPP, INPP4A, SLC7A7, RNF185, ASAH1, MSL1, SAG, XCL2, CD3D, EIF4G1, VCL, CXCL9, ITGB2

Study: PMC8047323
